# melanin biosynthetic process

Organism: Homo sapiens
Source: Harmonizome dataset GO Biological Process Annotations 2015
Set type: biological process

The chemical reactions and pathways resulting in the formation of melanins, pigments largely of animal origin. High molecular weight polymers of indole quinone, they are irregular polymeric structures and are divided into three groups: allomelanins in the plant kingdom and eumelanins and phaeomelanins in the animal kingdom. (Gene Ontology, GO_0042438)

Genes (13):
ASIP, CITED1, CTNS, DCT, DDT, MC1R, MYO5A, OCA2, PMEL, SLC45A2, TRPC1, TYR, TYRP1

Link: http://amigo.geneontology.org/amigo/term/GO:0042438
